Organism: Homo sapiens
Source: Enrichr library CellMarker 2024
Set type: marker genes of a cell type
Resource: http://bio-bigdata.hrbmu.edu.cn/CellMarker/

Genes (38):
BANK1, BCL2, BCL6, BLK, BLNK, CD19, CD22, CD24, CD27, CD34, CD38, CD40, CD5, CD52, CD72, CD79A, CD79B, CR2, EIF4EBP1, FCER2, FCRLA, GCSAM, HLA-DRA, IGL, IL7R,
LMO2, MME, MS4A1, PAX5, PPP1R9B, PTPRC, RAG1, RAG2, RPS4Y2, TCL1A, TERF2, TNFRSF13C, VPREB3

Gene set: B Cell Bone Marrow Human
